# dihydrolipoic acid

Organism: Homo sapiens
Source: Harmonizome dataset CTD Gene-Chemical Interactions
Set type: chemical
Association: gene-chemical associations by manual literature curation
Measurement: association by literature curation

A thio-fatty acid that is reduced form of lipoic acid. A potent antioxidant shown to directly destroy superoxide, hydroperoxy and hydroxyl radicals; also has neuroprotective and anti-tumour effects. (Chemical Entities of Biological Interest Ontology, CHEBI_18047)

Genes (16):
- CASP3 (caspase 3)
- AKT1 (AKT serine/threonine kinase 1)
- TGFB1 (transforming growth factor beta 1)
- MAPK1 (mitogen-activated protein kinase 1)
- NOS2 (nitric oxide synthase 2)
- MAP2 (microtubule associated protein 2)
- GSTP1 (glutathione S-transferase pi 1)
- ACTA2 (actin alpha 2, smooth muscle)
- NFE2L2 (NFE2 like bZIP transcription factor 2)
- MAPK3 (mitogen-activated protein kinase 3)
- JUN (Jun proto-oncogene, AP-1 transcription factor subunit)
- NQO1 (NAD(P)H quinone dehydrogenase 1)
- RPS6KB1 (ribosomal protein S6 kinase B1)
- NGF (nerve growth factor)
- PDGFB (platelet derived growth factor subunit B)
- CASP9 (caspase 9)

Link: http://ctdbase.org/detail.go?type=chem&acc=C015144
